# nuclear estrogen receptor activity

Organism: Gallus gallus
Source: Gene Ontology annotations
Aspect: molecular function
Evidence codes: IBA biological aspect of ancestor; IDA direct assay; IEA electronic annotation

A nuclear receptor activity regulated by estrogen binding and modulating the transcription of specific gene sets transcribed by RNA polymerase II.

Genes annotated directly (4):
- ESR1 (estrogen receptor 1): enables, IDA PMID:21047992; IEA
- ESR2 (estrogen receptor 2): enables, IEA
- GPER1 (G protein-coupled estrogen receptor 1): enables, IBA; IEA
- PDE3A (phosphodiesterase 3A): enables, IEA

Identifier: GO:0030284
Parent terms: is a nuclear steroid receptor activity
